Organism: Mus musculus
Source: Enrichr library Azimuth 2023
Set type: marker genes of a cell type
Resource: https://azimuth.hubmapconsortium.org/

Genes (9):
Kctd16, Garnl3, Gpr139, Anxa4, Mdga1, GM26719, Zfpm2, Chgb, Gal

Set: Mouse Motor Cortex-cluster-Gpr139+ Layer 6 Glutamatergic Neuron, Corticothalamic-Projecting
